# Fish-eye disease

Organism: Homo sapiens
Source: Enrichr library Rare Diseases GeneRIF ARCHS4 Predictions
Set type: genes associated with a disease
Resource: https://www.ncbi.nlm.nih.gov/gene/about-generif

Genes (200):
A1BG A1CF A2M ABAT ABCA6 ABCB11 ABCB4 ABCC6 ABCG5 ABCG8 ACOX2 ACSM2A ACSM2B ACSM5 ADH1A ADH1C ADH4 ADH6 AFM AGT AGXT AHSG AKR1C4 ALB ALDH1L1
ALDH2 ALDH4A1 AMBP ANG ANGPTL3 AOX1 APOA2 APOC1 APOC2 APOC3 APOC4-APOC2 APOF APOH ARG1 ARHGEF10L ARSL ASGR1 ASGR2 BHMT2 C2 C2orf72 C3 C3P1 C4A C4B
C4BPA C4BPB C4B_2 C5 C6 C8A C8B C9 CFB CFHR1 CFHR2 CFHR3 CFHR4 CFHR5 CFI CHRD COL27A1 CP CPB2 CPN1 CPN2 CYP27A1 CYP2C8 CYP2C9 CYP2D6
CYP2E1 CYP4A11 CYP4A22 CYP8B1 DPYS ECHDC2 ENTPD5 EPHX1 EPHX2 F10 F11 F12 F13B F2 F7 F9 FABP1 FGA FGB FGG FGL1 FMO3 FMO5 FTCD G6PC1
GCKR GJB1 GLTPD2 GLYCTK GSTA1 GYS2 HAO1 HGD HGFAC HMGCS2 HNF4A HNMT HP HPD HPN HPR HPX HSD17B6 HYAL1 INHBC ITIH1 ITIH2 ITIH3 ITIH4 KLB
KNG1 LIPC MAOB MASP2 MAT1A MBL2 MLXIPL MST1 MST1L MST1P2 MTND4P20 NR1H4 NR1I2 ORM1 ORM2 PAH PCK1 PCSK6 PIPOX PLA2G12B PLG PON1 POR PROC PRODH2
PROS1 RBP4 RDH16 RGN RP11-903H12.5 RP4-608O15.3 RP5-966M1.6 SAA4 SARDH SDS SEC16B SELENOP SEMA4G SERPINA1 SERPINA10 SERPINA11 SERPINA4 SERPINA5 SERPINA7 SERPINC1 SERPIND1 SERPINF1 SERPINF2 SERPING1 SLC13A5
SLC22A1 SLC22A7 SLC25A47 SLC27A5 SLC2A2 SLC38A3 SLCO1B1 SLCO2B1 SMLR1 SULT2A1 TAT TF TM4SF5 TMEM176A TMEM37 TMEM82 TMPRSS6 TMT1A UGT1A1 UGT1A4 UGT2B10 UGT2B4 UGT2B7 UROC1 VTN
